Organism: Rattus norvegicus
Source: Alliance of Genome Resources disease annotations
Evidence codes: IEA electronic annotation

Associated genes (1):
- Grin2b (glutamate ionotropic receptor NMDA type subunit 2B): implicated via orthology, IEA based on GRIN2B (Hsa)

Disease: developmental and epileptic encephalopathy 27
A developmental and epileptic encephalopathy characterized by early onset seizures, delayed psychomotor development and intellectual disability with variable severity that has material basis in heterozygous mutation in the GRIN2B gene on chromosome 12p12.
Identifier: DOID:0080444
Synonyms: DEE27; early infantile epileptic encephalopathy 27; EIEE27
Parent terms: is a early infantile epileptic encephalopathy; is a autosomal dominant disease; is a developmental and epileptic encephalopathy
